positive regulation of mitochondrial transcription (GO:1903109)
Homo sapiens, miEAA, GO Annotations indirect mature

microRNAs (24):
hsa-miR-4270, hsa-miR-6879-5p, hsa-miR-5591-5p, hsa-miR-4632-5p, hsa-miR-3918, hsa-miR-1207-5p, hsa-miR-193b-3p, hsa-miR-920, hsa-miR-92a-3p, hsa-miR-6721-5p, hsa-miR-877-3p, hsa-miR-25-3p, hsa-miR-4300, hsa-miR-7843-5p, hsa-miR-3127-5p, hsa-miR-6726-5p, hsa-miR-6515-3p, hsa-miR-324-5p, hsa-miR-6735-5p, hsa-miR-6754-5p, hsa-miR-4763-3p, hsa-miR-4441, hsa-miR-4436b-3p, hsa-miR-6821-3p
